USF1
Homo sapiens, Harmonizome dataset JASPAR Predicted Transcription Factor Targets

upstream transcription factor 1. This gene encodes a member of the basic helix-loop-helix leucine zipper family, and can function as a cellular transcription factor. The encoded protein can activate transcription through pyrimidine-rich initiator (Inr) elements and E-box motifs. This gene has been linked to familial combined hyperlipidemia (FCHL). Alternative splicing of this gene results in multiple transcript variants. A related pseudogene has been defined on chromosome 21. [provided by RefSeq, Feb 2013] (NCBI Entrez Gene Database, 7391)

Link: http://www.ncbi.nlm.nih.gov/gene/7391
Set type: transcription factor
Association: target gene-transcription factor associations predicted using known transcription factor binding site motifs
Measurement: association by computational motif search

Genes (1425):
COPE, CYB561, PLPP4, GGT6, HNRNPA1, CCNYL1, ZFP57, GAGE1, TRIM26, KIF2A, AGXT2, MED28, ZBTB40, CXCL2, AOX1, KMT2A, RAD54L, SH3PXD2B, UTP14A, ACADM, NUMBL, SERPINE1, MIER3, TNFAIP3, FAF1,
SH3GL2, AK1, SLC5A11, ZNF182, AK4, RAD9A, PTCD2, THAP5, TAF4B, ADGRA1, TCEANC, RNF166, SNORA80B, VAC14, ARHGAP12, TBX4, DCXR, ME3, SPG21, IRF8, UPF2, DDX3Y, LHX9, G6PC3, SGTA,
HCP5, EHD1, B3GLCT, SCARB1, GALK1, IL16, U2SURP, SLC12A7, MAB21L4, RABL2B, GCC2, KCNU1, ABCB6, CTHRC1, HSP90B1, TBC1D20, TXLNG, CKM, ARL17A, FGFRL1, C2CD2, AXIN2, MAX, DDX51, MAN1B1,
DNAJA1, NUTM2D, PARP16, CCND2, FKBP8, TRIP6, ZNF232, PALD1, GPSM1, STK24, THAP6, CLDN19, THBD, EMC2, SRSF12, MFN2, C12orf71, CFAP68, ASIC1, DDX39B, VMAC, BRD2, C17orf75, LIN28A, DCTN4,
CAST, KRT26, NHS, MT1DP, CCDC107, UTS2, GJA5, CIMAP1A, NEURL2, ETS2, ESF1, FAM178B, APBA2, ZNF778, TRAM2, NKAIN1, PDCD1, MAP4K1, ARHGEF3, OTUB2, TMEM171, AUTS2, TXNRD2, ABCB8, MIR3180-3,
GPRIN2, CLUH, EXOSC3, PAFAH1B3, KLF11, PLD6, HOXA9, SLC30A7, CUX2, ARL10, ERN1, PGM2, RAP1GAP2, KANK1, TIMM17B, GTF3A, AGTR1, SLC25A26, FKBP5, HTATIP2, SBSN, PRDM15, FMO5, SPACA5, NAPA,
P4HTM, PRND, C8orf74, PMPCA, CEACAM5, CST7, EME1, MRPL37, ELOVL5, CRISPLD2, CIPC, IL11RA, WBP2, EIF4G1, SYNJ2, HOXD9, IL13, PSD4, FABP3, HES1, FBF1, RNF145, BNIP3L, CDIP1, SLC36A1,
TNNT3, BTBD16, FOXRED2, RGS12, LIG3, GAGE12I, LYAR, MYO1E, ODF2L, DNPH1, FAM174C, BMP6, MIR3648-1, HGH1, STAB1, SLC9A2, IQSEC1, AP5Z1, FKBP6, RHOH, CCDC110, GTF3C4, OR5P2, DFFA, SAE1,
ACTL10, ATP6V1A, SIRT2, NR1D2, KRT40, ADGRD1, IKZF4, TMEM80, DNAAF19, SSBP4, NAB2, ADGRG1, LRRC15, DRAP1, CDSN, SELENBP1, CMPK2, TRPM8, SLC8A3, CHTF18, IFT27, YIF1A, VWA8, CCND3, ASPSCR1,
GOSR2, ARK2C, WDR86, SMIM19, FAM138C, TNNT2, CAMK2G, HLA-E, TMEM38B, OPCML, FOLR2, LPIN2, CAMKK1, GALNS, TTYH3, VPS16, TRPV4, ZNF580, HSPH1, SLC4A2, XKR8, RAB3IL1, PTEN, FARSB, ZNRF2,
EIF1AX, FAM217B, C1QL2, PCGF3, DOCK1, CRLF1, PSMA3, GAMT, FNDC8, CREB5, DCDC2, HRAS, SUCLG2, GAA, FAM241B, ZC3H11A, ARL2, AFF2, TNFRSF6B, ZBTB35, SLC38A5, PRRC2A, STMN1, ZMYND11, MPDU1,
OVOL1, GIMAP5, RPUSD4, DHX40, FGFR4, DUS4L, STARD10, MGLL, IGFBP3, POTEC, GTF2A1, USP46, EFEMP2, METRNL, DGCR6, PPIH, SLC30A5, RASAL3, GAGE2B, MIR1297, ZNF133, ZNF331, ZP3, TSPY3, SRPK3,
CFC1B, PKN1, ZNF691, PCDHGA11, PANK4, HAPSTR1, TDG, SPPL3, HAMP, ALG3, ZNRF3, TCAF1, EPB41L4B, SUGP2, MZT2B, BEX3, CIART, DCAF8L2, MBTD1, PDZD8, ATP5F1A, FLOT1, MEX3C, DCAF13, UTP18,
DIAPH1, SULT4A1, WDR26, LINC00685, CYP26A1, MIER2, ZNF589, TLE4, BCORL1, MSI2, CR2, DNASE1L2, HSFX2, ACOT7, CIMAP1B, ICAM2, GALNT15, RNH1, SLC25A31, MZB1, NMRK2, DCLRE1B, FAM138E, AMDHD2, HMGA2,
H1-10, THOP1, NPC1L1, PPP1R1B, HNRNPDL, ARAP1, ELFN1, CYTH3, UBE2D4, S100A6, GBE1, EGLN2, KHDRBS1, BOLA2, CENPM, EIF4A3, CFAP91, UCKL1, FASN, SNX30, ALOX15, OTUD1, ETV1, ABCC4, SLC6A2,
TLE6, FAM138F, LENG9, PGRMC2, LRFN4, RAB42, ACTN2, UBAP2L, HMOX1, B4GALT2, ANO6, WDR81, UBE2Q1, PEMT, HS1BP3, ATP6V1H, SNAI3, CBX8, PDE2A, HSPBAP1, SH3GL1, LSM2, GAGE12B, RPA1, ZNF670,
DPP10, NOD2, FNDC3A, TCF19, RMC1, TMEM39B, CCNB1, AGTPBP1, CDCA4, GAS6, EIF4E, PANK3, FAM138A, CTBP1, HPS5, AMY2A, ARL3, UHRF1, SNX5, ANAPC4, GDI2, RAD23A, ACTRT2, PRSS55, CHAF1A,
SGMS1, SPATA2, SLC20A1, MAP9, POU2F2, TLX2, RNF39, KLF16, RNASEH1, MIR3180-1, TBCEL, EMSY, ATP7A, CERCAM, TMEM175, KLHL5, DMD, SENP7, SLC41A3, LRIG3, BCL11B, DNAAF5, REPIN1, HOXB7, HOXC13,
RPGRIP1L, CIMIP1, PCDHGA12, CPSF4, ALS2, KLF15, GKAP1, MDN1, ZIK1, NBPF3, CLPTM1L, PLEC, VPS45, DIPK2B, SHROOM2, RSPO4, RAB3IP, LIPC, TM4SF1, PPP1R13L, STAG3, CCRL2, TBK1, SPNS1, ATP5ME,
TRIM38, DOC2A, HCN1, TEF, H2AZ1, GREM1, P2RY11, FHL1, DGKI, STK17A, IFT38, ZNF668, ABHD17B, LSP1, SLC22A1, BEND7, HERC5, TNXB, TUBA8, METRN, STAT6, EFHC1, NT5DC2, MTFR1, SYNGAP1,
RNF13, GAGE7, TMEM151A, NOC4L, SURF1, PPP1R3B, TBX1, ZNF616, TRIM46, MICOS13, PNLDC1, PPARGC1A, AKAP11, SOCS5, BTBD7, NUP188, PLPP2, TENT5B, OLFM2, MYL2, KHNYN, MAP1LC3C, KRT86, POTEG, TNPO2,
LRRC20, CYP4F22, KLHL30, DMAC2, P3H2, MAPK3, EPHA1, LONP1, SLC22A2, PRDM14, BAIAP2L1, ARL4A, AQP3, ZNF771, ANKRD23, TNFRSF14, USP6, HGC6.3, KIAA0586, NAA38, TBC1D3C, RHCG, ACE, SLC25A22, FZD9,
APOC1, GAGE5, PNMA5, GEMIN7, H4C13, ZSCAN2, PGAP6, PEX3, CATSPERD, PPTC7, SLC1A2, SIRT1, SET, MRAS, DENND6B, IL34, LIF, ULK3, TAF8, TCF7, PTGDR2, CPN2, BMERB1, POU4F2, GADD45B,
RHEBL1, CEBPA, MAP7, DENND6A, ZFP42, RHOD, ITGBL1, FGF14, ADORA2B, TMC6, VARS1, UMODL1, ARF4, ASB1, TIMM50, SLC16A1, RPS6KB1, GAGE2C, SLC50A1, CHN2, BLOC1S3, SMYD3, CDH5, C10orf53, USP9Y,
GATD1, RIBC2, NYAP2, CCDC88C, MCCC2, GCC1, ING5, GPD1, UBE2B, MADD, BCKDHA, CNOT4, XXYLT1, HDAC4, KCNT1, ABCA1, RRP7BP, HUS1B, REXO1L2P, SCGB2B2, CDV3, CLPS, DCPH1, CLN6, NRG2,
SOHLH1, CCDC169-SOHLH2, LRRC3, TRAPPC9, GYG2, SLCO2B1, ELMO2, PIP4P1, BHLHA15, CYREN, CCN4, LTBR, ASPH, FEM1C, CDH12, PER3, OSBP, PBRM1, CLDN14, TBC1D26, OLAH, THBS2, TRANK1, GABRA5, HOXB5,
MEGF8, ARID3A, SMIM8, RHOG, ARMC5, MTHFR, MINK1, COPS7A, CLDN25, CEP63, SMARCD3, BHLHE41, MYNN, MTUS2, FADD, ATG5, SNTB1, PARVA, ST3GAL4, SERPINA10, PC, MBD3L2, RAP2B, ALG6, TRAPPC11,
CBX5, YBX2, CDK8, AGL, DLX2, E2F1, SLC24A4, ABHD17C, ARFGEF2, SMCHD1, TRIM69, GOLIM4, DHDDS, MRPL45, SPRING1, ADAM15, MGME1, WFDC1, RXRB, PAGE2B, SPTBN4, ANKRD37, CACNA1G, SDF4, CACNA1D,
GSDMD, SNAI1, SZT2, RD3, CYP21A2, MUC7, HSF2BP, BST1, SSH3, SMNDC1, EGR3, TEX28, GCFC2, LARP6, SHE, PER1, MDH1B, NSG2, ASB2, ENKUR, ZNF438, LCE2A, MIR623, CD55, FABP9,
CDH16, UBE2V2, KHSRP, NBPF14, GPHRB, CD36, ANKRD33B, ATXN3, TRABD2A, SNN, TRAPPC6A, CFAP157, NR2F2, SEZ6L2, MUC1, GNMT, ALDH3B1, MAGED1, SLC6A8, PTH1R, TMEM154, ORC4, PPP2R2B, SLC13A3, TMEM51,
DDX52, MTDH, SCN5A, ATXN7, TEX12, MAFF, VSIG2, TOM1L2, HRH2, COMMD4, RGS7, KCNK16, PILRA, TET2, PCOTH, TMEM132E-DT, MRPL36, UCP2, ARL16, FBXL15, XKR9, AGAP3, PTCHD3, CYTH4, ZNF789,
SLC6A14, CDON, CABLES1, DERL3, ECE1, SUN1, PRR7, CCND1, AQP2, KIF26B, ITGB1, PRKCA, TBC1D3B, SLC16A3, MED31, SOX18, MLX, DCAF4, IGFL4, APC, WDR62, SLC35A5, AMPD3, XRCC3, FAM86C1P,
KBTBD8, STRBP, NUTM2A, TKTL1, KAT5, SACK1C, MICAL2, AP3M1, SGO1, EFCAB6, SLC45A2, NGLY1, TMEM116, ZNF417, PRDM4, THAP4, NOD1, AKR7A2, EMID1, LFNG, JPH1, SEMA6B, TYMP, MIR509-3, PTGES,
ICAM5, MYMK, JOSD1, GALT, MYOC, FAM13A, RBM15, ERAS, CMIP, DOP1B, PEPD, KLHL42, AATF, DEFB4A, TBL1X, AMFR, PPDPF, SNAP29, NPTXR, POTEB, TACC2, ELAPOR1, GAL3ST3, AGAP1, KLHL24,
UPP2, MAMDC4, SYCP1, CAPN9, ORC5, VMA22, MAP7D2, VXN, CDK4, TMUB1, CROCC, SAP25, MIR4326, HCG26, G0S2, LAMP1, SPOCD1, BIK, PRKD2, IFI44, ZNF280A, ARSF, TIMM17A, FNIP1, USP16,
SNAPC4, PCID2, ANKRD53, PELP1, DRC4, ARF6, LRP2, BOLA2B, SLC39A14, FTCD, MYBL2, TJP2, FAM138B, PDE6B, NXF5, ELAVL3, BCAS3, NUDT11, ADAMTS18, FXYD2, EFNA1, NEBL, PWP1, MNMIP1, ITGB2,
ZNF718, TPSAB1, TDRD1, WEE1, SPRR1B, HNRNPL, MOCOS, CCAR1, C5orf47, C19orf47, CCDC32, EPB41, CBY3, PLIN3, MGAT3, NUP98, SLC6A15, NUBPL, SETD6, S100A14, NTRK1, ACKR4, CEP89, SARDH, XAGE3,
RGS14, FBXO40, ZBTB37, RAB11FIP1, CHST10, INPP5D, EIF2B4, TBC1D28, INKA2, ESRP2, MS4A15, TBC1D3F, DERL1, PEBP4, PTPRS, KCNE4, ABT1, GH1, TRAPPC5, FAM3C, NEU1, GGACT, MIR589, PDGFB, CCDC57,
BPIFB1, PAICS, TRIM40, NECAP2, SIGLEC14, PARD3, ZNF669, CCDC169, MAP1S, SLC33A1, CD81, TFDP1, LOC401242, GABRA3, SACK1A, JMY, SERPINB1, VGF, FHIT, ALLC, AFAP1, CD226, NDUFAF7, RMDN3, TNF,
NGEF, ZC3H18, MXD1, PICALM, MIR1-1, MNX1, ALKAL2, GAGE13, CD164, IFNA21, EIF5A2, RGS10, SNRPA, SSR3, NTN3, SACK1F, WFDC8, MTX3, ATF3, CUTA, ZNF341, RBMY1A1, UNC5D, ZNF202, PSORS1C2,
FPR2, GABRD, SERPINE2, AQP12B, NKD2, MTRNR2L4, MED13L, REXO1L1P, CSAD, ALDH18A1, ATP6V0D1, LRRC56, HYAL1, ATP5MC3, RBBP8NL, BLVRB, SHMT2, HSFX1, RABL3, BIN1, STK31, IGF2BP1, DAZAP1, EN2, ARPC5,
STARD13, TBCB, GRAMD2B, ANKRD28, GAGE4, LRRC10B, GTPBP6, FAM120C, STEEP1, RBMY1E, CPLX3, UCN2, PPM1A, CA7, AGTRAP, MAFG, RNASEK, GLA, ERO1B, CPT1A, HELZ2, ZNFX1, EHMT2, TTC21B, MIR3687-1,
CKMT2, URI1, RHOT2, CFC1, NTHL1, BHLHE40, EPOP, NFYB, ARRB2, DAD1, ITSN1, SIM2, CHFR, CNGA3, NPM2, GAGE6, GMFB, RPS27, UBE2E1, KLHL26, PRR4, HNRNPF, AAK1, TEX29, MSN,
BSDC1, CFAP100, CCDC78, SPP2, CNPPD1, PAH, ATP4A, NDUFS6, BCAR1, COPS9, HINFP, RCCD1, TRMT44, PDE4A, COX16, TAPBPL, STX4, PYCR1, C1QC, UGDH, CTBP2, CD7, ZNF837, RFLNB, CEACAM18,
DCAF12L1, SYCP2, TLE3, POLR3H, FMR1, TSSK3, ALPL, FYCO1, ATP2A2, SSTR1, IL40, TBC1D3H, HERC1, POTEM, LCORL, SNRPN, CSF2RA, EXOSC6, LINC02393, SLC4A3, PCDH15, MAGEA11, PPP2R5C, COQ4, AFG3L1P,
UBL4A, CD40LG, GET4, DLX4, LIMK1, MTSS2, COL16A1, UPB1, PSMB8, TWF1, ZIM2, PPAT, PPA2, TSR3, GPC2, KIR2DL2, OBP2A, RFX4, OSBPL5, KIF25, PFN2, SURF6, ZZZ3, CNPY1, STK26,
SLC15A1, CTSF, NPY5R, MILR1, CCDC158, H4C16, ANKRD12, CCDC6, ENG, ZNF595, FAM110A, DPAGT1, ZNF683, TMEM132E, ARHGAP17, ARHGAP39, ZNF292, ARL17B, MORC2, ACTMAP, C4orf36, ZNF613, CBS, SYT13, MIR509-1,
TGFB3, AMT, RBMY1B, KLHL12, DRC10, DROSHA, LTK, KIAA2013, CLEC18A, SEMA4G, SYNRG, IGF2BP3, CCDC154, DENND2A, UBE2C, AADACL3, GAGE8, THAP3, ZNF581, SERPINB2, SUPV3L1, RHBDF1, PSMB3, RETREG2, SHISA3,
PSAPL1, KIDINS220, RNF149, GPRC5B, MIOX, FCGR1BP, TRIP4, TSPY1, PGBD1, TBKBP1, SLC26A10P, DPM3, DVL2, TRAF1, CALR, TBC1D3, NBPF15, CGREF1, SNORD116-3, RETREG1, TPSG1, BBC3, MKKS, GTF2IRD1, NR0B2,
ACTG1, DYRK1B, HPS4, NRXN2, PRR23C, UTY, NADK, ENO1, DNASE1, TM2D3, P2RX1, DMKN, FAAP100, FAM184B, PKP1, FAM3A, PFN1, MIR509-2, PRKAR1B, SERF2, FRAS1, SLC39A8, LCMT1, PXMP2, GRIN3B,
TMTC4, NUS1, STK33, ACP5, SNORD116-9, NAA50, SEMA6D, WDSUB1, RPF2, FAM138D, PINK1, PTPMT1, HSPE1, RITA1, SCNN1B, PSMB9, IRAK4, STX18, H1-9P, SFMBT1, RBM15B, DMWD, TMEM229B, RHO, ILF3,
PDE3B, SLC35D3, CD2BP2, RMND1, SLC66A1LP, CHRNE, GATA1, GPATCH2L, ATG4B, EIF1B, MROH8, BAX, WASHC2C, PLEKHF2, SFTA2, TRMT13, SH3BP2, RTP4, TRIM25, CDK16, PIWIL1, ATG3, RBM4, NATD1, BEND3,
TSC2, KIAA0232, EFCAB12, GAGE2E, IGF2R, KLK14, B3GAT2, SETD9, SLC1A5, YTHDF1, EML4, CUX1, TMC8, KCNIP1, FAM174B, IL1R2, SH3TC1, MSLN, DNAJB12, SAXO2, HERPUD1, LDHA, HAS3, LTO1, SLC7A2,
HSD11B1L, FKBP11, BNC1, KIR3DL2, DPY19L1, CCL14, KCNJ2, PTGES2, VPS25, CHID1, ANO9, ADCY3, GLYR1, RHOBTB1, SLC27A1, UCHL5, PCBP1, CHRM1, ABCA9, TTLL10, NOCT, BATF3, PTDSS1, DHX35, ZNF354B,
BACH2, IP6K1, CBX4, PDK1, POTEH, WASF3, MCRIP1, EXTL2, CLK2P1, MAL2, EDEM3, GIMAP1, RBMY1D, MELK, EYA4, CAPN3, CLK4, HLA-DQB1, GPRC5C, SLC45A4, PLAAT2, C9orf43, MBD1, PADI4, MXRA8,
C2orf80, TNFSF13, CLEC17A, MTHFSD, PALM2AKAP2, RBM3, BRCA2, SLC49A4, KRTAP10-4, GSPT1, NIT1, TMED1, FZR1, C1orf198, CTTN, CAMKV, PITX3, RAD17, ECE2, FOXO3, CCDC191, ZFYVE28, IMPA2, PRDM2, ANGPTL2,
ADNP2, HECTD4, ATP6V0B, BMPR2, CFAP90, GNL1, OSGEP, UBN1, WASHC2A, NR6A1, THEM6, CREBRF, DZIP1, PDE8A, UBA5, ATP6V1G2-DDX39B, AHNAK2, ATF7IP2, AMPD2, PROK2, OTP, COMMD8, MAPK1, THEMIS2, CLEC18B
